Gene set: GOBP_REGULATION_OF_AXON_EXTENSION
Species: Homo sapiens
Database: MSigDB 2026.2.Hs, GO biological process
Description: regulation of axon extension
Exact source: GO:0030516

Members (67):
SEMA3G, KIAA0319, DIP2B, GSK3B, SEMA5A, MAG, CXCL12, PLXNA3, SEMA7A, RAB21, CDKL3, TRPV2, ABL1, BMPR2, NTN1, GOLGA4, MAP2, SHTN1, SIN3A, CDH2, SEMA3A, ANAPC2, CDKL5, PAK1, OLFM1,
L1CAM, MT3, RUFY3, APOE, PTPRS, SEMA6D, GDI1, VEGFA, ISLR, MAPT, NRP1, MAP3K13, PAFAH1B1, JUP, ISLR2, DISC1, SMURF1, CTTN, DNM2, ARHGAP4, LIMK1, CLASP2, RTN4R, ADNP, RTN4,
TRPC5, ZFYVE27, SLIT1, SEMA6C, DSCAM, ADCY10, MACF1, MEGF8, PLXNA4, MAP1B, POU4F2, TRIM46, RNF6, VIM, CDH1, TWF2, NRCAM
